Structure: posterior crossvein
Species: Drosophila melanogaster
Database: Alliance of Genome Resources curated wild-type expression
Description: Crossvein that connects the wing vein L4 and wing vein L5.
Identifier: FBbt:00004768
Synonyms: medial cross-vein; PCV
Parent terms: is a crossvein

Genes expressed here (5):
- Mad (Mothers against dpp): (pupal stage P6, immunohistochemistry) PMID:15936330
- wg (wingless): (pupal stage P6, RNA in situ) PMID:20376004
- Delta (delta): (pupal stage P6, immunohistochemistry) PMID:10952893
- cv-2 (crossveinless 2): (pupal stage P6, RNA in situ) PMID:20036230; (pupal stage P6, RNA in situ) PMID:18539121
- dpp (decapentaplegic): (pupal stage, in situ reporter) PMID:23707261
